Phenotype: Weakness of long finger extensor muscles
Species: Homo sapiens
Database: Human Phenotype Ontology gene annotations
Identifier: HP:0009077
Parent terms: is a Hand muscle weakness

Genes with this phenotype in their diseases (9):
- GNE (glucosamine (UDP-N-acetyl)-2-epimerase/N-acetylmannosamine kinase): GNE myopathy (ORPHA:602, very rare)
- HINT1 (histidine triad nucleotide binding protein 1): Autosomal recessive axonal neuropathy with neuromyotonia (ORPHA:324442, occasional)
- LDB3 (LIM domain binding 3): Late-onset distal myopathy, Markesbery-Griggs type (ORPHA:98912, occasional)
- MYH7 (myosin heavy chain 7): MYH7-related skeletal myopathy (OMIM:160500, 1/1)
- NEB (nebulin): Autosomal recessive distal nebulin myopathy (ORPHA:399103, frequent)
- RTN2 (reticulon 2): neuronopathy, distal hereditary motor, autosomal recessive 11, with spasticity (OMIM:620854, 10/13)
- SQSTM1 (sequestosome 1): Distal myopathy, Welander type (ORPHA:603, very frequent)
- TIA1 (TIA1 cytotoxic granule associated RNA binding protein): Distal myopathy, Welander type (ORPHA:603, very frequent)
- TTN (titin): Tibial muscular dystrophy (ORPHA:609)
